Organism: Mus musculus
Source: CellMarker 2.0
Tissue: Heart muscle
Condition: normal

Marker genes (6):
- Cd19 (CD19 antigen): experiment (PMID 32663200)
- Cd79a (CD79A antigen (immunoglobulin-associated alpha)): experiment (PMID 32663200)
- Cd79b (CD79B antigen): experiment (PMID 32663200)
- Cr2 (complement receptor 2): reported as CD21; experiment (PMID 32663200)
- Fcer1g (Fc receptor, IgE, high affinity I, gamma polypeptide): reported as CD23; experiment (PMID 32663200)
- Ms4a1 (membrane-spanning 4-domains, subfamily A, member 1): experiment (PMID 33296652)

Cell type: B cell, Heart muscle
Cell Ontology: CL:0000236
Papers: Developmental changes in myocardial B cells mirror changes in B cells associated with different organs. JCI insight 2020 (PMID 32663200) | Cell-Type-Specific Gene Regulatory Networks Underlying Murine Neonatal Heart Regeneration at Single-Cell Resolution. Cell reports 2020 (PMID 33296652)
